Organism: Sus scrofa
Source: Gene Ontology annotations
Aspect: biological process
Evidence codes: IEA electronic annotation

Genes annotated directly (2):
- FOLH1B (folate hydrolase 1B): involved in, IEA
- GLS (glutaminase): involved in, IEA

GO term: L-glutamate biosynthetic process
The chemical reactions and pathways resulting in the formation of L-glutamate, the L enantiomer anion of 2-aminopentanedioic acid.
Identifier: GO:0097054
Synonyms: L-glutamate anabolism; L-glutamate biosynthesis; L-glutamate formation; L-glutamate synthesis
Parent terms: is a glutamate metabolic process; is a glutamate family amino acid biosynthetic process; is a dicarboxylic acid biosynthetic process
